Organism: Dictyostelium discoideum
Source: Gene Ontology annotations
Aspect: molecular function
Evidence codes: IBA biological aspect of ancestor; ISS sequence or structural similarity

Genes annotated directly (1):
- upf1 (regulator of nonsense transcripts 1): enables, ISS

Genes annotated directly: enables, IBA (4):
- abcE1 (4Fe-4S ferredoxin, iron-sulfur binding domain-containing protein)
- DDB_G0288609 (hypothetical protein)
- denr (density-regulated protein)
- eIF1 (eukaryotic translation initiation factor 1)

GO term: ribosomal small subunit binding
Binding to a small ribosomal subunit.
Identifier: GO:0043024
Parent terms: is a ribosome binding
